Organism: Homo sapiens
Source: miEAA, NPInter mature

microRNAs (1):
hsa-miR-106a-3p

microRNA set: RP11-761E20.1
